Organism: Mus musculus
Source: Gene Ontology annotations
Aspect: biological process
Evidence codes: IMP mutant phenotype

Shown not to apply (1):
- Bmp4 (bone morphogenetic protein 4): involved in, IMP PMID:18924235

GO term: apoptotic process involved in endocardial cushion morphogenesis
Any apoptotic process that contributes to the shaping of an endocardial cushion. The endocardial cushion is a specialized region of mesenchymal cells that will give rise to the heart septa and valves.
Identifier: GO:0003277
Parent terms: is a apoptotic process involved in heart morphogenesis; part of endocardial cushion morphogenesis
